Organism: Homo sapiens
Source: miEAA, MNDR precursor

microRNAs (12):
- hsa-mir-486-1
- hsa-mir-451a
- hsa-mir-203a
- hsa-mir-371a
- hsa-mir-664a
- hsa-mir-663a
- hsa-mir-151a
- hsa-mir-509-1
- hsa-mir-124-3
- hsa-mir-1972-1
- hsa-mir-124-2
- hsa-mir-1184-1

microRNA set: Irritable Bowel Syndrome
